# protein destabilization

Organism: Saccharomyces cerevisiae S288C
Source: Gene Ontology annotations
Aspect: biological process
Evidence codes: IMP mutant phenotype

Any process that decreases the stability of a protein, making it more vulnerable to degradative processes or aggregation.

Genes annotated directly (2):
- SSN3 (cyclin-dependent serine/threonine protein kinase SSN3): involved in, IMP PMID:12520306
- PHO85 (cyclin-dependent serine/threonine-protein kinase PHO85): involved in, IMP (has input SRL3) PMID:38233717

Identifier: GO:0031648
Synonyms: negative regulation of protein stability; protein destabilisation
Parent terms: is a regulation of protein stability
